Gene list: ITGA10
Species: Homo sapiens
Database: Harmonizome dataset Pathway Commons Protein-Protein Interactions
Description: integrin, alpha 10. Integrins are integral transmembrane glycoproteins composed of noncovalently linked alpha and beta chains. They participate in cell adhesion as well as cell-surface mediated signalling. This gene encodes an integrin alpha chain and is expressed at high levels in chondrocytes, where it is transcriptionally regulated by AP-2epsilon and Ets-1. The protein encoded by this gene binds to collagen. Alternative splicing results in multiple transcript variants. [provided by RefSeq, Dec 2014] (NCBI Entrez Gene Database, 8515)
Link: http://www.ncbi.nlm.nih.gov/gene/8515
Set type: interacting protein
Association: protein-protein associations from low-throughput or high-throughput protein-protein interaction data
Measurement: association by data aggregation

Genes (7):
GRIA2, GRIA3, ITGB1, GRIA1, GRIA4, ARF6, FYN
